Relations of Homo sapiens SSBP1 in MSigDB transcription factor motif sets, through Pathway Commons

SSBP1 has its expression controlled by ELK1.